Relations of Homo sapiens CILK1 in curated interaction databases, through Pathway Commons

CILK1 interacts with A4GALT (IntAct/BioGRID) [PMID 26186194, 28514442, 33961781]; A4GNT (IntAct/BioGRID) [PMID 26186194, 28514442, 33961781]; APP (BioGRID) [PMID 21244100, 21832049]; BAG6 (BioGRID) [PMID 16954377]; BMP7 (BioGRID) [PMID 26186194, 33961781]; CAMK2G (IntAct/BioGRID) [PMID 32707033]; CD247 (BioGRID) [PMID 8626561]; CDC37 (IntAct/BioGRID) [PMID 25036637, 32707033]; CDC7 (BioGRID) [PMID 16954377]; CDK1 (IntAct/BioGRID) [PMID 26186194, 28514442, 33961781]; CDK14 (IntAct/BioGRID) [PMID 26186194, 28514442, 33961781]; CDK16 (IntAct/BioGRID) [PMID 26186194, 28514442, 33961781]; CDK20 (BioGRID) [PMID 16954377]; CENPL (IntAct/BioGRID) [PMID 26186194, 28514442, 33961781]; CKS1B (IntAct/BioGRID) [PMID 28514442, 33961781]; CLUAP1 (IntAct/BioGRID) [PMID 27173435]; CPSF1 (IntAct/BioGRID) [PMID 23602568]; DDX39A (BioGRID) [PMID 32393512]; DEPDC1 (IntAct/BioGRID) [PMID 28514442, 33961781]; EPHA1 (IntAct/BioGRID) [PMID 35384245]; FAM217B (IntAct/BioGRID) [PMID 26186194, 28514442, 33961781]; FBXO7 (BioGRID) [PMID 27503909]; FCGR3B (IntAct/BioGRID) [PMID 28514442, 33961781]; FKBP5 (IntAct/BioGRID) [PMID 32707033, 33961781]; HEXIM1 (BioGRID) [PMID 29845934].
CILK1 interacts with HNRNPL (BioGRID) [PMID 28611215]; HSP90AA1 (IntAct/BioGRID) [PMID 22939624, 25036637, 32707033]; HSP90AB1 (IntAct/BioGRID) [PMID 22939624, 32707033]; IFT172 (IntAct/BioGRID) [PMID 27173435]; IFT88 (IntAct/BioGRID) [PMID 27173435]; IL1R1 (IntAct/BioGRID) [PMID 28514442, 33961781]; KATNIP (IntAct/BioGRID) [PMID 26714646, 27173435, 32707033]; LARP7 (BioGRID) [PMID 29845934]; LSM14B (IntAct/BioGRID) [PMID 26186194, 28514442, 33961781]; MAK (IntAct/BioGRID) [PMID 27173435]; MAPK1 (BioGRID) [PMID 8626561, 16954377]; MAST4 (IntAct/BioGRID) [PMID 32707033]; MCM7 (IntAct) [PMID 23764002]; MNAT1 (BioGRID) [PMID 16954377]; MSI2 (IntAct/BioGRID) [PMID 26186194, 28514442, 33961781]; NIN (BioGRID) [PMID 28718761]; NR0B2 (IntAct/BioGRID) [PMID 26186194, 28514442, 33961781]; NUP188 (IntAct/BioGRID) [PMID 23602568]; PITRM1 (BioGRID) [PMID 33961781]; PPP2CB (IntAct) [PMID 23602568]; PSMC6 (BioGRID) [PMID 23602568]; PSMD1 (IntAct/BioGRID) [PMID 23602568]; RPTOR (BioGRID) [PMID 22356909]; SLC35A1 (IntAct/BioGRID) [PMID 28514442, 33961781]; SMAD1 (IntAct/BioGRID/HPRD) [PMID 15231748].
CILK1 interacts with SMYD2 (IntAct/BioGRID) [PMID 27173435, 32707033]; SPTAN1 (IntAct/BioGRID) [PMID 30021884]; TMEM45A (BioGRID) [PMID 33961781]; TP53 (IntAct/BioGRID) [PMID 23602568]; TPP2 (IntAct/BioGRID) [PMID 32707033]; VCP (BioGRID) [PMID 23383273]; ZBTB44 (BioGRID) [PMID 33961781].